Organism: Schizosaccharomyces pombe
Source: Gene Ontology annotations
Aspect: molecular function
Evidence codes: IBA biological aspect of ancestor; IDA direct assay; IEA electronic annotation; IMP mutant phenotype

Genes annotated directly (1):
- gsa1: enables, IMP PMID:1958212; IDA PMID:8192897; IDA PMID:8914526; IEA; 1 more

GO term: glutathione synthase activity
Catalysis of the reaction: L-gamma-glutamyl-L-cysteine + ATP + glycine = ADP + glutathione + 2 H+ + phosphate.
Identifier: GO:0004363
Parent terms: is a acid-amino acid ligase activity; is a non-ribosomal peptide synthetase activity
